equatorial cell cortex
Macaca mulatta, Gene Ontology annotations

The region of the cell cortex in a mitotically dividing cell that flanks the central spindle and corresponds to the site of actomyosin ring formation that results in cleavage furrow formation and ingression.

Identifier: GO:1990753
Parent terms: is a cell cortex region; part of cell division site
Aspect: cellular component
Evidence codes: IEA electronic annotation

Genes annotated directly (1):
- ARHGAP19 (Rho GTPase activating protein 19): located in, IEA
